Organism: Homo sapiens
Source: GenCC gene-disease validity submissions

Genes (1):
- BBS9 (Bardet-Biedl syndrome 9): definitive (autosomal recessive, ClinGen) PMID:16380913 PMID:22479622

Disease: BBS9-related ciliopathy
Identifier: MONDO:0700236
